GO term: negative regulation of timing of catagen
Species: Sus scrofa
Database: Gene Ontology annotations
Description: Any process that stops, prevents, or reduces the frequency, rate or extent of timing of catagen, the regression phase of the hair cycle.
Identifier: GO:0051796
Parent terms: is a negative regulation of hair follicle maturation; is a regulation of timing of catagen
Regulates: negatively regulates catagen
Aspect: biological process
Evidence codes: IEA electronic annotation

Genes annotated directly (1):
- CDH3 (cadherin 3): involved in, IEA
